microRNA set: GO0043297 apical junction assembly
Species: Mus musculus
Database: miEAA, miRWalk GO mature

microRNAs (5):
mmu-miR-124-3p, mmu-miR-133a-3p, mmu-miR-133a-5p, mmu-miR-155-5p, mmu-miR-541-5p
